Therapeutic Target Database, clinical trial target

Drugs by highest clinical status
Phase 1: IQ-DAA (modulator)
Discontinued in Phase 2: GM6001 (inhibitor)
Investigative: N-(Sulfanylacetyl)Tyrosylprolylmethioninamide (inhibitor); N-(3,4-dihydroxybenzyl)oleamide (inhibitor); N,N'-Bis(4-Amino-2-Methylquinolin-6-Yl)Urea (inhibitor); N-hydroxy-4-(oleamidomethyl)benzamide (inhibitor); N-(3,4,5-trihydroxyphenethyl)oleamide (inhibitor); N-oleoyl-dopamine (inhibitor); GNF-PF-600 (inhibitor); N-hydroxy-4-(2-oleamidoethyl)benzamide (inhibitor); 3-(2,5-dimethyl-1H-pyrrol-1-yl)benzoic acid (inhibitor); NSC-622445 (inhibitor); MMI270 (inhibitor); Bisindolylmaleimide-I (inhibitor)

Function: One of the three proteins composing the anthrax toxin, the agent which infects many mammalian species and that may cause death. LF is the lethal factor that, when associated with PA, causes death. LF is not toxic by itself. It is a protease that cleaves the N-terminal of most dual specificity mitogen-activated protein kinase kinases (MAPKKs or MAP2Ks) (except for MAP2K5). Cleavage invariably occurs within the N-terminal proline-rich region preceding the kinase domain, thus disrupting a sequence involved in directing specific protein-protein interactions necessary for the assembly of signaling complexes. There may be other cytosolic targets of LF involved in cytotoxicity. The proteasome may mediate a toxic process initiated by LF in the cell cytosol involving degradation of unidentified molecules that are essential for macrophage homeostasis. This is an early step in LeTx intoxication, but it is downstream of the cleavage by LF of MEK1 or other putative substrates.
EC number: EC 3.4.24.83
Class: Peptidase
Synonyms: lef; Anthrax lethal toxin endopeptidase component; Anthrax lethal factor; ALF
Gene: Bact lef
Target: Bacterial Lethal factor (Bact lef)
